Organism: Homo sapiens
Source: Harmonizome dataset GWASdb SNP-Phenotype Associations
Set type: phenotype
Association: gene-phenotype associations by manual GWAS curation
Measurement: genetic association by data aggregation from genome-wide association and other genetic association studies

Genes (44):
HBB, OR51F1, OR51B5, ABO, ATP2B4, CDH13, POMGNT2, ZNF804A, DDC, NR1I2, OR51E2, MAST2, DIS3L2, SLC24A3, PLXNA4, MTHFD1L, CNNM1, PLEKHA6, PRKN, FAM53B, CIAPIN1, MAML2, STON2, WWOX, MEIS1,
MTMR10, HNMT, POLR2C, TSHZ2, STAC, HNRNPUL1, OR13D1, CHST11, GABRG3, LRRTM4, LOC648987, RYR2, ZNF329, HIVEP3, OPCML, LOC400927, LINC01587, DCLK1, DEPTOR

Gene list: nausea
A sensation of unease in the stomach together with an urge to vomit. (Human Phenotype Ontology, HP_0002018)
Link: http://jjwanglab.org/gwasdb/gwasdb2/gwasdb2/go_trait/HP:0002018
